Disease: Klebsiella pneumonia
Species: Mus musculus
Database: Rat Genome Database disease ontology annotations
Description: A bacterial pneumonia involving Klebsiella pneumoniae infection. Patients with Klebsiella pneumonia tend to cough up a characteristic sputum that is said to resemble red-currant jelly. Klebsiella pneumonia tends to affect people with underlying diseases, such as alcoholism, diabetes and chronic lung disease. The symptoms include high fever, rigors and pleuritic pain, and hemoptysis.
Identifier: DOID:13272
Synonyms: pneumonia due to Klebsiella pneumoniae; pneumonia due to Klebsiella pneumoniae (disorder)
Parent terms: is a bacterial pneumonia; is a Klebsiella Infections
Evidence codes: IEP expression pattern; IGI genetic interaction; IMP mutant phenotype; ISO sequence orthology

Genes annotated directly (9):
- Irak3 (interleukin-1 receptor-associated kinase 3): IEP PMID:20864681 | severity, IMP PMID:22729155
- Ifngr2 (interferon gamma receptor 2): disease progression, ISO PMID:38898888
- Il23a (interleukin 23, alpha subunit p19): severity, IMP PMID:16157683
- Cxcl15 (C-X-C motif chemokine ligand 15): IMP PMID:11207292
- Chit1 (chitinase 1): IEP PMID:29891554
- Lcn2 (lipocalin 2): IEP PMID:19342674; IEP PMID:25234944 | ameliorates, IGI PMID:19342674 | exacerbates, IMP PMID:19342674; IMP PMID:25234944; IMP PMID:29633303
- Plac8 (placenta-specific 8): severity, IMP PMID:17404296
- Trem1 (triggering receptor expressed on myeloid cells 1): disease progression, IMP PMID:24396044
- Ifngr1 (interferon gamma receptor 1): disease progression, ISO PMID:38898888
